Organism: Mus musculus
Source: miEAA, GO Annotations indirect mature

microRNAs (11):
mmu-miR-181a-5p mmu-miR-3076-5p mmu-miR-335-3p mmu-miR-466d-5p mmu-miR-466i-5p mmu-miR-466k mmu-miR-466l-5p mmu-miR-493-3p mmu-miR-669b-5p mmu-miR-7b-5p mmu-miR-9-5p

microRNA set: negative regulation of canonical Wnt signaling pathway involved in controlling type B pancreatic cell proliferation (GO:2000080)
